Organism: Homo sapiens
Source: ChEA3, Enrichr query co-occurrence library
Content: the 300 genes that most often appear with the factor in gene lists submitted for enrichment analysis

Co-occurring genes (298):
NCOA3, HHAT, EGR1, JUN, LCOR, BHLHE40, EFNA2, FOXO3, PDPK1, TRAF3, NFAT5, UHMK1, MYC, BTG2, IL6ST, ETS1, MBNL1, CTDSP2, AFF4, TXNIP, PIK3R1, ARID5B, AHNAK, SP1, FOSL2,
IGF1R, FOS, LPP, STAT3, BMPR2, NFIA, ATF3, ZFP36L1, CREB1, NUCKS1, RUNX1, MED13, LRIG1, HNRNPU, CHD6, CDKN1A, KLF6, KLF3, STAT1, HOOK2, NCOA2, TEAD1, PRRC2C, SP3, HIPK2,
TBL1XR1, FOXP1, CHD2, NR3C1, KMT2C, TNRC6B, ZFHX3, NRIP1, MDM4, HIF1A, NFIB, AKT3, HIPK3, TAOK1, KMT2A, JUNB, REL, PHC3, ABL2, BTG1, NIPBL, LNPEP, CCND1, UTRN, MCL1,
PXDN, ZBTB20, CFLAR, CLOCK, ARID1A, AURKB, ASH1L, BBX, NUFIP2, TCF7L2, EPRS1, KLF4, CREBBP, CDK6, MDM2, FEM1C, DDR2, MELTF, RICTOR, SMAD3, GNPDA1, BPTF, BRIP1, MEF2D, AFF1,
THBS1, RREB1, CD44, NFIC, ATP1B1, SLC38A2, HOOK3, SRCAP, MEF2A, DDIT4, HECA, RORA, CCND2, NFKBIA, SMAD7, FOXO1, WNK1, DUSP12, CEP350, NFE2L2, XRN1, BRWD1, VEGFA, CHD9, ROCK2,
SOS1, ZEB1, YY1, BCL2L11, POU2F1, SOX4, ABHD2, REST, KLF7, PTP4A3, FRYL, POLR1G, IRF2BP2, BCL6, BCL2, GLUL, SKIL, ATF6, COLEC11, SMG1, IRF1, LPGAT1, PKN1, HIVEP2, ZFP36L2,
EP300, CREBRF, NOTCH2, IRS2, JARID2, QSER1, LDLR, PPP1R15B, NR2C2, ERBIN, MYCBP2, GATAD2B, AGO2, NLRP6, DUSP6, ANKRD12, MAP3K1, TGFBR2, MAP3K2, LAMC1, JAK1, KLF12, PTP4A1, GLS2, RERE,
PHIP, ZNF148, IVNS1ABP, SMAD2, CDC42BPA, ZCCHC2, CLTC, PTEN, FOXN3, NCOR2, MED13L, DST, LRRFIP1, HSPA8, EEA1, MEF2C, FNDC3B, CUX1, PTBP3, MALAT1, ERRFI1, KAT6B, CELSR1, ARHGEF12, YOD1,
CBL, SGK1, NF1, HIVEP1, HOOK1, MXI1, MAN1A2, GNA13, VIM, MGAM, EDEM3, TCF12, ARHGAP5, ATF7IP, DNPEP, KDM5B, SPEN, INO80D, MACF1, CD2AP, PBX1, ABCA1, ZMIZ1, SLC38A1, KIF1B,
JUND, ENAH, CPEB4, MYH9, ITM2C, ZMYM2, DENND1B, NEK7, VPS13C, MAX, ARID2, BAZ2A, TOR1AIP1, AKAP13, TNPO1, CAMSAP2, BIRC6, TET2, PRKCSH, ATXN1, WDR26, ITPR2, HELZ, YWHAZ, LONP1,
RALGPS2, CLIC4, KLF13, PGAP3, FAM117B, E2F3, CREB3L2, BAZ1A, ATP13A3, FKBP5, PRNP, KLF9, STK17B, AHCTF1, FBXW7, CCDC6, RTN4, PCMTD1, HNRNPA2B1, CALM1, RARA, INSL6, WASF2, RBPJ, ADD3,
PRDM2, KLF10, ATP2A2, KMT2E, ETV6, MAP4K4, PIGU, PPP1R12A, GSK3B, SSH2, JMY, ELK3, KAT6A, IGFBP5, ACTB, EIF1, ARL4C, TRIB1, ETS2, MIB1, RXRA, TPR, SOAT1

Transcription factor: ELK4 (ETS transcription factor ELK4)
